PMC2644070__F2
Homo sapiens, Harmonizome dataset PFOCR Pathway Figure Associations 2023

Homologies between mammalian and insect immune defense pathways (Pathway Figure Optical Character Recognition, )

Study: PMC2644070
Link: https://pfocr.wikipathways.org/figures/PMC2644070__F2.html
Set type: pathway

Genes (9):
- FADD (Fas associated via death domain)
- IRAK1 (interleukin 1 receptor associated kinase 1)
- IRAK4 (interleukin 1 receptor associated kinase 4)
- TAB2 (TGF-beta activated kinase 1 (MAP3K7) binding protein 2)
- TNF (tumor necrosis factor)
- TRADD (TNFRSF1A associated via death domain)
- TRAF1 (TNF receptor associated factor 1)
- TRAF2 (TNF receptor associated factor 2)
- TRAF6 (TNF receptor associated factor 6)
